anorectal anomaly
Homo sapiens, Harmonizome dataset HPO Gene-Disease Associations

An abnormality of the anus or rectum. (Human Phenotype Ontology, HP_0012732)

Link: http://compbio.charite.de/hpoweb/showterm?id=HP:0012732
Set type: phenotype
Association: gene-phenotype associations by mapping disease genes to disease phenotypes
Measurement: association by data aggregation

Genes (93):
AMER1, BMPR1A, BRCA2, CCBE1, CCDC22, CFTR, CHD7, CHRM3, CYBA, CYBB, DCHS1, DKC1, DPYS, DYNC2H1, DYNC2I1, DYNC2I2, EPCAM, FGFR2, FGFR3, FRAS1, FREM1, FREM2, GATA1, GDF3, GDF6,
GLI3, GREM1, GRIP1, HCCS, HOXD13, IFT80, IL10RA, IL10RB, ITGB2, KIF7, KIT, KMT2D, KRAS, LRRFIP2, LTBP4, MED12, MEOX1, MID1, MKKS, MKS1, MLH1, MLH3, MNX1, MSH2, MSH6,
NAA10, NBN, NCF1, NCF2, PDGFRA, PIGN, PIGO, PIGV, PIK3CA, PITX2, PMS1, PMS2, POMT1, PORCN, PQBP1, PRSS1, PTDSS1, PTEN, RAD51C, RECQL4, RFX6, RIPK4, ROR2, RPS6KA3, SALL1,
SALL4, SDHA, SDHB, SDHC, SEMA3E, SMAD4, STK11, TBX3, TGFBR2, TWIST2, UBR1, UPB1, VANGL1, WASHC5, WDR35, WNT3, WNT5A, ZIC3
